# Inositol Phosphate Metabolism

Organism: Mus musculus
Source: PathWhiz, Enrichment Map gene sets
Note: members projected from human orthologs

Genes (1):
Impa1

Identifier: PW002495
